15387888-Table1a
Homo sapiens, Harmonizome dataset GeneSigDB Published Gene Signatures

Study: PMID:15387888
Link: http://genesigdb.org/genesigdb/signaturedetail.jsp?signatureId=15387888-Table1a
Set type: PubMedID
Association: gene-PubMedID associations by PubMedID of publication reporting gene signature
Measurement: association by data aggregation

Genes (8):
- JUNB (JunB proto-oncogene, AP-1 transcription factor subunit)
- RND3 (Rho family GTPase 3)
- NFKBIA (NFKB inhibitor alpha)
- PPIB (peptidylprolyl isomerase B)
- PHB1 (prohibitin 1)
- FOS (Fos proto-oncogene, AP-1 transcription factor subunit)
- AKR1C3 (aldo-keto reductase family 1 member C3)
- CYP2A13 (cytochrome P450 family 2 subfamily A member 13)
